# cholangitis

Organism: Rattus norvegicus
Source: Alliance of Genome Resources disease annotations
Evidence codes: IEA electronic annotation; IEP expression pattern

A bile duct disease that is an inflammation of the bile duct.

Associated genes (5):
- Vdr (vitamin D receptor): marker via orthology, IEA based on VDR (Hsa)
- Muc17 (mucin 17, cell surface associated): marker, IEP PMID:19032457
- Ccl2 (C-C motif chemokine ligand 2): marker, IEP PMID:17102917
- Cxcl2 (C-X-C motif chemokine ligand 2): marker, IEP PMID:17102917
- Nras (NRAS proto-oncogene, GTPase): marker via orthology, IEA based on NRAS (Hsa)

Further genes annotated to more specific terms (12):
Abcb4, Cftr, Dcdc2a, Dnase1, Gnrhr, Krt18, Mir155, Mir200b, RT1-B, RT1-Bb, Tnf, Vegfa

Identifier: DOID:9446
Synonyms: cholangitides
Parent terms: is a bile duct disease
Child terms with annotated genes: sclerosing cholangitis (13)
